Organism: Homo sapiens
Source: GenCC gene-disease validity submissions

Genes (1):
- RSPO1 (R-spondin 1): moderate (autosomal recessive, Ambry Genetics); strong (autosomal recessive, Genomics England PanelApp); strong (autosomal recessive, Labcorp Genetics (formerly Invitae)) PMID:17041600 PMID:18085567; supportive (autosomal recessive, Orphanet) PMID:17041600; 1 more

Disease: palmoplantar keratoderma-XX sex reversal-predisposition to squamous cell carcinoma syndrome
Identifier: MONDO:0012530
